Minocycline
Homo sapiens, Harmonizome dataset HMDB Metabolites of Enzymes

A tetracycline analogue having a dimethylamino group at position 7 and lacking the methyl and hydroxy groups at position 5. (Chemical Entities of Biological Interest Ontology, CHEBI_50694)

Link: http://www.hmdb.ca/metabolites/HMDB15152
Set type: metabolite
Association: protein-metabolite associations by manual literature curation
Measurement: association by literature curation

Genes (9):
- SLC22A7 (solute carrier family 22 member 7)
- SLC22A6 (solute carrier family 22 member 6)
- SLC22A11 (solute carrier family 22 member 11)
- VEGFA (vascular endothelial growth factor A)
- CASP1 (caspase 1)
- IL1B (interleukin 1 beta)
- ALOX5 (arachidonate 5-lipoxygenase)
- CYCS (cytochrome c, somatic)
- MMP9 (matrix metallopeptidase 9)
